# nucleotide-sugar transmembrane transport

Organism: Mus musculus
Source: Gene Ontology annotations
Aspect: biological process
Evidence codes: IBA biological aspect of ancestor

The directed movement of nucleotide-sugars into, out of or within a cell, or between cells, by means of some agent such as a transporter or pore. Nucleotide-sugars are any nucleotide in which the distal phosphoric residue of a nucleoside 5'-diphosphate is in glycosidic linkage with a monosaccharide or monosaccharide derivative.

Genes annotated directly (2):
- Slc35d2 (solute carrier family 35, member D2): involved in, IBA
- Slc35d1 (solute carrier family 35 (UDP-glucuronic acid/UDP-N-acetylgalactosamine dual transporter), member D1): involved in, IBA

Further genes annotated to more specific terms (12):
- Gprasp3 (G protein-coupled receptor associated sorting protein family member 3)
- Slc35a1 (solute carrier family 35 (CMP-sialic acid transporter), member 1)
- Slc35a2 (solute carrier family 35 (UDP-galactose transporter), member A2)
- Slc35a3 (solute carrier family 35 (UDP-N-acetylglucosamine (UDP-GlcNAc) transporter), member 3)
- Slc35a4 (solute carrier family 35, member A4)
- Slc35a5 (solute carrier family 35, member A5)
- Slc35b1 (solute carrier family 35, member B1)
- Slc35b4 (solute carrier family 35, member B4)
- Slc35c1 (solute carrier family 35, member C1)
- Slc35d3 (solute carrier family 35, member D3)
- Slc35g3 (solute carrier family 35, member G3)
- Slc35h1 (solute carrier family 35 member H1)

Identifier: GO:0015780
Parent terms: is a organophosphate ester transport; is a nucleobase-containing compound transport; is a transmembrane transport; is a carbohydrate derivative transport
Child terms with annotated genes: purine nucleotide-sugar transmembrane transport (2); pyrimidine nucleotide-sugar transmembrane transport (13)
